GO term: negative regulation of double-strand break repair via homologous recombination
Species: Xenopus laevis
Database: Gene Ontology annotations
Description: Any process that stops, prevents, or reduces the frequency, rate or extent of double-strand break repair via homologous recombination.
Identifier: GO:2000042
Synonyms: negative regulation of HDR; negative regulation of homologous recombinational repair; negative regulation of homology-directed repair; negative regulation of HRR; negative regulation of Rad51-dependent recombinational repair; negative regulation of Rhp51-dependent recombinational repair
Parent terms: is a regulation of double-strand break repair via homologous recombination; is a negative regulation of DNA recombination; is a negative regulation of double-strand break repair
Regulates: negatively regulates double-strand break repair via homologous recombination
Aspect: biological process
Evidence codes: IEA electronic annotation; ISS sequence or structural similarity

Genes annotated directly (6):
- fignl1.L (fidgetin-like 1 L homeolog): acts upstream of or within, ISS
- helb.L (helicase (DNA) B L homeolog): acts upstream of or within, IEA
- parpbp.L (PARP1 binding protein L homeolog): acts upstream of or within, IEA; ISS
- plk1.S (polo like kinase 1 S homeolog): acts upstream of or within, ISS
- polq.L (polymerase (DNA directed), theta L homeolog): acts upstream of or within, IEA
- tp53bp1.L (tumor protein p53 binding protein 1 L homeolog): acts upstream of or within, IEA
